Organism: Homo sapiens
Source: DSigDB
Evidence: text mining of abstracts

Genes named with it (23):
- ACKR5 (atypical chemokine receptor 5): PMID 22933299, 23759023, 23759023, 24345905, 24345905
- ARSA (arylsulfatase A): PMID 21519043, 23833848, 24803758, 21515484, 22923822, 20645951
- BDNF-AS (BDNF antisense RNA): PMID 23781882, 24792496, 20613480, 23353792, 23503673, 24035379
- CASP3 (caspase 3): PMID 24646706, 23503673, 23503673, 20003127, 20098140, 24743508
- CFB (complement factor B): PMID 20124943, 24296958, 23791733, 24554548, 24124482, 22940068
- CYREN (cell cycle regulator of NHEJ): PMID 24443233, 22268192, 22198220, 21726581, 24814202, 24848852
- HBB (hemoglobin subunit beta): PMID 21988810, 21596884, 21718200, 22420953, 23413271, 23493652
- ICAM1 (intercellular adhesion molecule 1): PMID 23657066, 21385989, 21385989, 22092133, 23759023, 23759023
- IL10 (interleukin 10): PMID 23582761, 23240685, 24516345, 22824921, 23644384
- IL4 (interleukin 4): PMID 24856796, 24856796, 23582761, 23240685, 23840096
- IL6 (interleukin 6): PMID 24663080, 24773263, 23463181, 24429914, 24429914, 22485231
- INS (insulin): PMID 21325151, 22277719, 23873118, 24697511, 23171706, 20852754
- ISYNA1 (inositol-3-phosphate synthase 1): PMID 25077365, 24209806, 20173379, 22683080, 23657066, 20452617
- MAPK3 (mitogen-activated protein kinase 3): PMID 21764708, 22230708, 23219579, 23219579, 23409000, 21914443
- MPO (myeloperoxidase): PMID 21764708, 22560540, 22417965, 24209806, 21602607, 22948649
- PGAP1 (post-GPI attachment to proteins inositol deacylase 1): PMID 25097732, 23736095, 22096283, 20116256, 20865584, 22144922
- PLXNA3 (plexin A3): PMID 22280391, 21257862, 21883123, 22940068, 22552015, 23850057
- SGSM3 (small G protein signaling modulator 3): PMID 23937012, 23095710, 22929526, 23134959, 24574589, 23493652
- SHBG (sex hormone binding globulin): PMID 24771805, 23823816, 22417965, 20498606, 24854758
- SLC25A20 (solute carrier family 25 member 20): PMID 22309594, 23456031, 19860751, 20098140, 23219579, 23171706
- SPRR2A (small proline rich protein 2A): PMID 23839483, 25069199, 24783611, 19713256, 24624849
- TLR4 (toll like receptor 4): PMID 22485231, 23690665, 21702944, 21702944, 24345905
- TNF (tumor necrosis factor): PMID 23354246, 24209806, 24429914, 22683080, 23240685, 22092133

Compound: DEXMEDETOMIDINE
